CD8+ T cell, Pancreas, Pancreatic tumor
Mus musculus, CellMarker 2.0

Cell Ontology: CL:0000625
Papers: Epigenetic and Transcriptional Control of the Epidermal Growth Factor Receptor Regulates the Tumor Immune Microenvironment in Pancreatic Cancer. Cancer discovery 2020 (PMID 33158848)
Tissue: Pancreas
Condition: Pancreatic tumor

Marker genes (3):
- Cd3e (CD3 antigen, epsilon polypeptide): reported as CD3; experiment (PMID 33158848)
- CD8: experiment (PMID 33158848)
- Ptprc (protein tyrosine phosphatase receptor type C): experiment (PMID 33158848)
